Organism: Bos taurus
Source: Gene Ontology annotations
Aspect: cellular component
Evidence codes: IBA biological aspect of ancestor; IDA direct assay; IEA electronic annotation

Genes annotated directly (12):
- ATP6V1A (ATPase H+ transporting V1 subunit A): part of, IDA PMID:32764564; IBA
- ATP6V1B1 (ATPase H+ transporting V1 subunit B1): part of, IBA
- ATP6V1B2 (ATPase H+ transporting V1 subunit B2): part of, IDA PMID:32764564; IBA
- ATP6V1C1 (ATPase H+ transporting V1 subunit C1): part of, IDA PMID:32764564; IBA
- ATP6V1D (ATPase H+ transporting V1 subunit D): part of, IDA PMID:32764564
- ATP6V1E1 (ATPase H+ transporting V1 subunit E1): part of, IDA PMID:32764564; IBA
- ATP6V1E2 (ATPase H+ transporting V1 subunit E2): part of, IBA
- ATP6V1F (ATPase H+ transporting V1 subunit F): part of, IDA PMID:32764564
- ATP6V1G1 (ATPase H+ transporting V1 subunit G1): part of, IBA; IEA
- ATP6V1G2 (ATPase H+ transporting V1 subunit G2): part of, IDA PMID:32764564; IBA
- ATP6V1G3 (ATPase H+ transporting V1 subunit G3): part of, IBA
- ATP6V1H (ATPase H+ transporting V1 subunit H): part of, IDA PMID:32764564; IEA; IBA

GO term: vacuolar proton-transporting V-type ATPase, V1 domain
The V1 domain of a proton-transporting V-type ATPase found in the vacuolar membrane.
Identifier: GO:0000221
Synonyms: vacuolar hydrogen ion-transporting ATPase V1 domain
Parent terms: is a proton-transporting V-type ATPase, V1 domain; part of vacuolar proton-transporting V-type ATPase complex
